FUT9
Homo sapiens, miEAA, NPInter mature

microRNAs (15):
- hsa-miR-199a-3p
- hsa-miR-199b-3p
- hsa-miR-22-3p
- hsa-miR-3129-5p
- hsa-miR-320a-3p
- hsa-miR-320b
- hsa-miR-320c
- hsa-miR-320d
- hsa-miR-34a-3p
- hsa-miR-34c-3p
- hsa-miR-361-3p
- hsa-miR-4429
- hsa-miR-449a
- hsa-miR-449b-3p
- hsa-miR-488-3p
